Organism: Caenorhabditis elegans
Source: TransmiR v3, ChIP-seq

Level 1: binding at a predicted promoter (53):
cel-mir-1, cel-mir-1817, cel-mir-1824, cel-mir-1830, cel-mir-1832a, cel-mir-2216, cel-mir-2218a, cel-mir-230, cel-mir-239a, cel-mir-243, cel-mir-246, cel-mir-249, cel-mir-253, cel-mir-254, cel-mir-255, cel-mir-34, cel-mir-354, cel-mir-356a, cel-mir-356b, cel-mir-42, cel-mir-43, cel-mir-47, cel-mir-48, cel-mir-4806, cel-mir-4816,
cel-mir-4922-2, cel-mir-4924, cel-mir-4927, cel-mir-4929, cel-mir-4932, cel-mir-4936, cel-mir-51, cel-mir-52, cel-mir-5546, cel-mir-5549, cel-mir-5550, cel-mir-5593-2, cel-mir-5595, cel-mir-60, cel-mir-72, cel-mir-78, cel-mir-799, cel-mir-800, cel-mir-8186-1, cel-mir-8190, cel-mir-8192, cel-mir-82, cel-mir-8200, cel-mir-8205, cel-mir-8209,
cel-mir-8211, cel-mir-84, cel-mir-86

Level 2: binding at a promoter supported by high-throughput data (24):
- cel-mir-241
- cel-mir-36
- cel-mir-2213
- cel-mir-392
- cel-mir-66
- cel-let-7
- cel-mir-56
- cel-mir-54
- cel-mir-55
- cel-mir-41
- cel-mir-8186-2
- cel-mir-37
- cel-mir-5551
- cel-mir-235
- cel-mir-4934
- cel-mir-229
- cel-mir-65
- cel-mir-64
- cel-mir-44
- cel-mir-38
- cel-mir-40
- cel-mir-35
- cel-mir-2215
- cel-mir-39

Transcription factor: zhp-3 (Zip homologous protein 3)
